Nicotinate Nicotinamide metabolism
Homo sapiens, INOH, ConsensusPathDB

Genes (23):
BST1, CD38, ENPP1, ENPP2, ENPP3, MTMR1, MTMR2, MTMR6, NADK, NADSYN1, NAMPT, NMNAT1, NMNAT2, NNMT, NT5C, NT5C1B, NT5C1B-RDH14, NT5C2, NT5C3A, NT5E, NT5M, PNP, QPRT
